negative regulation of MAPK cascade
Saccharomyces cerevisiae S288C, Gene Ontology annotations

Any process that stops, prevents, or reduces the frequency, rate or extent of signal transduction mediated by the MAPKKK cascade.

Identifier: GO:0043409
Synonyms: down regulation of MAPK cascade; down regulation of MAPKKK cascade; down-regulation of MAPK cascade; down-regulation of MAPKKK cascade; downregulation of MAPK cascade; downregulation of MAPKKK cascade
Parent terms: is a regulation of MAPK cascade; is a negative regulation of intracellular signal transduction
Regulates: negatively regulates MAPK cascade
Child terms with annotated genes: negative regulation of stress-activated MAPK cascade (4); negative regulation of pheromone response MAPK cascade (2); negative regulation of p38MAPK cascade (2)
Aspect: biological process
Evidence codes: IBA biological aspect of ancestor; IGI genetic interaction; IMP mutant phenotype; IPI physical interaction

Genes annotated directly (6):
- MSG5 (tyrosine/serine/threonine protein phosphatase MSG5): involved in, IBA
- SDP1 (mitogen-activated protein kinase tyrosine protein phosphatase SDP1): involved in, IBA
- NBP2 (adaptor protein NBP2): involved in, IGI with HOG1, SSK2 PMID:14685261; IGI with HOG1, PTP2 PMID:14685261; IMP (part of fungal-type cell wall organization or biogenesis; has input SLT2) PMID:22570491
- PTC1 (type 2C protein phosphatase PTC1): involved in, IGI with BCK1 (part of fungal-type cell wall organization or biogenesis; has input SLT2) PMID:26546002; IGI with MKK1 (part of fungal-type cell wall organization or biogenesis; has input SLT2) PMID:26546002; IMP (part of fungal-type cell wall organization or biogenesis; has input SLT2) PMID:26546002; IBA
- STE5 (Ste5p): involved in, IMP PMID:16424299
- FUS3 (mitogen-activated serine/threonine-protein kinase FUS3): involved in, IPI with STE5 PMID:16424299

Further genes annotated to more specific terms (7):
- ZEO1 (Zeo1p)
- PTP2 (tyrosine protein phosphatase PTP2)
- PTP3 (tyrosine protein phosphatase PTP3)
- PTC2 (type 2C protein phosphatase PTC2)
- PTC3 (type 2C protein phosphatase PTC3)
- PPQ1 (protein-serine/threonine phosphatase)
- AKR1 (palmitoyltransferase AKR1)
